# PIP(16:1(9Z)/18:1(11Z))

Organism: Homo sapiens
Source: Harmonizome dataset HMDB Metabolites of Enzymes
Set type: metabolite
Association: protein-metabolite associations by manual literature curation
Measurement: association by literature curation

Genes (80):
ACAP1, ASAP1, ATP10A, ATP10B, ATP10D, ATP11A, ATP11B, ATP11C, ATP8A1, ATP8A2, ATP8B1, ATP8B2, ATP8B3, ATP8B4, ATP9A, CAVIN2, INPP5D, INPPL1, PIGA, PIGB, PIGC, PIGF, PIGG, PIGH, PIGL,
PIGM, PIGN, PIGO, PIGQ, PIGS, PIGT, PIGU, PIGV, PIGW, PIGX, PIGY, PIGZ, PIK3C3, PIK3CA, PIK3CB, PIK3CD, PIK3CG, PIP4P1, PIP4P2, PISD, PITPNA, PITPNB, PITPNC1, PITPNM1, PITPNM2,
PITPNM3, PLA1A, PLCB1, PLCB2, PLCB3, PLCB4, PLCD1, PLCD3, PLCD4, PLCE1, PLCG1, PLCG2, PLCH1, PLCH2, PLCXD1, PLCXD2, PLCXD3, PLCZ1, PLEKHA8, PLSCR1, PLSCR2, PLSCR3, PLSCR4, PLSCR5, PLTP,
PREX1, PTDSS1, PTDSS2, PTEN, TPTE2

Link: http://www.hmdb.ca/metabolites/HMDB09941
